Organism: Candida tropicalis MYA-3404
Source: Gene Ontology annotations
Aspect: molecular function
Evidence codes: IEA electronic annotation

Genes annotated directly (1):
- CNT (Cntp): enables, IEA

Further genes annotated to more specific terms (5):
ARR3, CTRG_04098, HAK1, HGT10, NUP

GO term: symporter activity
Enables the active transport of a solute across a membrane by a mechanism whereby two or more species are transported together in the same direction in a tightly coupled process not directly linked to a form of energy other than chemiosmotic energy.
Identifier: GO:0015293
Parent terms: is a secondary active transmembrane transporter activity
Child terms with annotated genes: solute:monoatomic cation symporter activity (6)
